Organism: Homo sapiens
Source: ChEA3 tissue library, other lower GI
Content: genes co-expressed with the factor in samples of this tissue

Co-expressed genes (300):
BCL9L, HCFC1, MEGF8, CTC-756D1.1, ZBTB4, MEF2D, PIP5K1C, CTIF, SLC9A1, DAG1, NCOR2, TFE3, TRIM8, ABL1, NDST1, KHSRP, LAMP1, MTSS2, TM9SF4, SZRD1, SLC1A5, CIC, GNA12, DVL3, RAB7A,
MFAP4, CLPTM1, SCAP, ATN1, AGPAT1, SUPT6H, PRRC2A, MLLT1, ADGRA2, ARHGAP23, FADS2, RAB11FIP5, RAI1, ECE1, FBLN5, ZYX, ULK1, IRX2-DT, TTYH3, RAVER1, ZMIZ1, ACTN1, CD99L2, PLXNA1, WIZ,
PXDN, MEIS3P2, ABHD4, ZDHHC8, SDC3, TP53I11, SF3A1, MMP2, MRC2, MAP4, TEAD3, SELENON, GORASP2, LOXL2, CAVIN1, SLC35B2, MMP14, RP11-45M22.4, MAFG, STK40, LRP1, IDUA, UBAP2L, TGFB1, ZFAND3,
CIZ1, PLXNB2, TIMP2, GRINA, EHD2, PIK3R2, EVI5L, HSPB6, EPB41L1, DAB2IP, PHF1, PLBD2, MARK4, CYB5R3, TSC22D4, GATAD2A, COL6A1, HCN2, TRAM2, SKI, PFN1, CACNA1H, RAB5B, TPP1, SH3PXD2A,
GLI2, SEC61A1, DPY19L2P5, MAP7D1, CRTC3, COL5A1, FBXL7, FHL2, AFAP1, GDF1, SDF4, SNX33, SH2B2, ELF4, ULBP3, CLIP2, GLIS2, FKBP10, PRR12, UBE2R2, SLC12A4, SLC39A13, CRTAP, ZC3H7B, PLPPR2,
ALKBH5, TSSK5P, SLC16A2, VAX2, AL034550.1, ST6GALNAC4P1, GANAB, NFIX, CLSTN1, ARHGEF2, SQSTM1, ZNF646, ERF, DBN1, STAU1, RUSC2, ANKRD52, CYP2F2P, HS3ST3A1, CUX1, AGRN, REEP2, TRAF7, AEBP1, CDC42EP1,
MYPOP, PTGFRN, LDB1, SETD1B, EPAS1, INTS15, SEC16A, TSNARE1, RAPGEF1, RBM15B, POLR2A, TEX261, THBS2, TSHZ1, OLFML2A, SRF, SRCAP, SLC6A9, LRP10, TNRC18, PCNX3, CREBBP, MAPKAPK2, DKK3, MGRN1,
ADM2, CNOT12, UBAP1, LLGL1, TOR4A, PIGS, MYADM, ARF3, WWC3, CITED2, SESN2, HNRNPA1P43, DUSP7, RNF187, GJD3, LASP1, GAA, RAB35, FAM131C, QRICH1, HSD17B1P1, SSC5D, VAT1L, TCAF1P1, SST,
TMEM214, KLHL29, RP11-730A19.9, MYL9, TGFBI, EEIG1, ATF4, SETD1A, FBXO10, PACS1, PCDHGB7, CDKN1A, MYH9, NTF4, MXRA8, C6orf89, EPHB4, KIRREL1, IGFBP4, PBXIP1, ARHGEF17, SHISA5, LDLR, DAP, CNTNAP1,
PRPF19, AARS1, LTBP2, H6PD, DOCK6, TNS1, CSNK1G2, PTPRS, KANK2, PCDHGA12, SHC1, MED15, MXRA7, ZDHHC14, TBC1D20, ADIPOR1, C1orf198, FGFR1, MRTFA, MPZL1, PRELP, RP11-350J20.9, BGN, ABCA2, ULBP2,
SREBF2, RIPPLY1, RP11-195F19.29, QSOX1, KCTD10, STRN4, POM121, DPF2, EIF4G1, LTBP3, ERGIC1, VASN, DVL2, NBL1, TRIM26, POFUT2, VCL, MICALL1, FASN, COTL1, MBOAT7, POM121C, STXBP1, SEPTIN9, AC004057.1,
GAL3ST2, TKT, SSTR1, KLHL38, TMEM94, FBRS, HLX, ARHGAP1, CTSD, NID2, ATXN2L, FAM43A, ADGRB2, AXL, ZNF687, C17orf100, TMEM184B, GLMP, LARP1, RHOA, COLGALT1, SERINC4, PRKCA, CDC42BPB, PDGFRB

Transcription factor: ZNF777 (zinc finger protein 777)
